# epidermolytic hyperkeratosis 1

Organism: Homo sapiens
Source: Rat Genome Database disease ontology annotations
Evidence codes: IAGP association of genotype and phenotype

An epidermolytic hyperkeratosis that is characterized in adulthood by warty flexural hyperkeratosis with fewer erosions and blisters and that usually presents at birth with erythema and blistering and that has material basis in heterozygous mutation in the keratin-1 gene (KRT1) on chromosome 12q13.

Genes annotated directly (1):
- KRT1 (keratin 1): IAGP from ClinVar; IAGP from OMIM; IAGP from ClinVar PMID:10232403; 5 more

Identifier: DOID:0081358
Synonyms: EHK1
Parent terms: is a autosomal dominant disease; is a epidermolytic hyperkeratosis
